# coa-ligase activity

Organism: Homo sapiens
Source: Harmonizome dataset GO Molecular Function Annotations
Set type: molecular function
Association: gene-molecular function associations from curated gene annotations
Measurement: association by literature curation

Catalysis of the reaction: substrate + ATP + CoASH = AMP + diphosphate + substrate-CoA. (Gene Ontology, GO_0016405)

Genes (8):
- ACLY (ATP citrate lyase)
- ACSM1 (acyl-CoA synthetase medium chain family member 1)
- ACSS1 (acyl-CoA synthetase short chain family member 1)
- ACSS2 (acyl-CoA synthetase short chain family member 2)
- ACSS3 (acyl-CoA synthetase short chain family member 3)
- SUCLA2 (succinate-CoA ligase ADP-forming subunit beta)
- SUCLG1 (succinate-CoA ligase GDP/ADP-forming subunit alpha)
- SUCLG2 (succinate-CoA ligase GDP-forming subunit beta)

Link: http://amigo.geneontology.org/amigo/term/GO:0016405
